Organism: Xenopus tropicalis
Source: Gene Ontology annotations
Aspect: cellular component
Evidence codes: IBA biological aspect of ancestor

Genes annotated directly (1):
- cobl (cordon-bleu WH2 repeat protein): is active in, IBA

GO term: dendritic growth cone
The migrating motile tip of a growing nerve cell dendrite.
Identifier: GO:0044294
Synonyms: dendrite growth cone
Parent terms: is a growth cone; is a dendrite terminus
